establishment of planar polarity of embryonic epithelium
Gallus gallus, Gene Ontology annotations

Coordinated organization of groups of cells in the plane of an embryonic epithelium, such that they all orient to similar coordinates.

Identifier: GO:0042249
Parent terms: is a establishment of planar polarity
Aspect: biological process
Evidence codes: IEA electronic annotation

Genes annotated directly (1):
- PAFAH1B1 (platelet activating factor acetylhydrolase 1b regulatory subunit 1): involved in, IEA
